GO term: monocarboxylate:sodium symporter activity
Species: Xenopus tropicalis
Database: Gene Ontology annotations
Description: Enables the transfer of a solute or solutes from one side of a membrane to the other according to the reaction: monocarboxylate(out) + Na+(out) = monocarboxylate(in) + Na+(in).
Identifier: GO:0140161
Parent terms: is a organic acid:sodium symporter activity; is a monocarboxylic acid transmembrane transporter activity
Aspect: molecular function
Evidence codes: ISS sequence or structural similarity

Genes annotated directly (1):
- slc5a8 (solute carrier family 5 member 8, gene 1): enables, ISS
